# TG(22:0/18:3(6Z,9Z,12Z)/20:2n6)

Organism: Homo sapiens
Source: Harmonizome dataset HMDB Metabolites of Enzymes
Set type: metabolite
Association: protein-metabolite associations by manual literature curation
Measurement: association by literature curation

Genes (34):
- MOGAT1 (monoacylglycerol O-acyltransferase 1)
- PNPLA4 (patatin like domain 4, phospholipase and triacylglycerol lipase)
- LPL (lipoprotein lipase)
- APOA1 (apolipoprotein A1)
- LIPF (lipase F, gastric type)
- PNLIPRP2 (pancreatic lipase related protein 2 (gene/pseudogene))
- APOE (apolipoprotein E)
- MOGAT2 (monoacylglycerol O-acyltransferase 2)
- CES1 (carboxylesterase 1)
- MGLL (monoglyceride lipase)
- CPT2 (carnitine palmitoyltransferase 2)
- DGAT2 (diacylglycerol O-acyltransferase 2)
- CD36 (CD36 molecule (CD36 blood group))
- DGAT1 (diacylglycerol O-acyltransferase 1)
- P4HB (prolyl 4-hydroxylase subunit beta)
- LIPG (lipase G, endothelial type)
- LIPE (lipase E, hormone sensitive type)
- CETP (cholesteryl ester transfer protein)
- LIPC (lipase C, hepatic type)
- CEL (carboxyl ester lipase)
- PNPLA3 (patatin like domain 3, 1-acylglycerol-3-phosphate O-acyltransferase)
- PLB1 (phospholipase B1)
- APOA5 (apolipoprotein A5)
- CPT1B (carnitine palmitoyltransferase 1B)
- APOB (apolipoprotein B)
- CPT1A (carnitine palmitoyltransferase 1A)
- APOC3 (apolipoprotein C3)
- APOA4 (apolipoprotein A4)
- MOGAT3 (monoacylglycerol O-acyltransferase 3)
- SLC27A1 (solute carrier family 27 member 1)
- PNLIP (pancreatic lipase)
- MTTP (microsomal triglyceride transfer protein)
- LIPA (lipase A, lysosomal acid type)
- PNLIPRP1 (pancreatic lipase related protein 1)

Link: http://www.hmdb.ca/metabolites/HMDB46668
